Organism: Homo sapiens
Source: Gene Ontology annotations
Aspect: molecular function
Evidence codes: IDA direct assay; IEA electronic annotation

Genes annotated directly (2):
- TRMT2A (tRNA methyltransferase 2A): enables, IDA PMID:31361898; IDA PMID:33799331; IEA
- TRMT2B (tRNA methyltransferase 2B): enables, IDA PMID:31948311; IEA

GO term: tRNA (uracil(54)-C5)-methyltransferase activity, S-adenosyl methionine-dependent
Catalysis of the reaction: S-adenosyl-L-methionine + uridine54 in tRNA = 5-methyluridine54 in tRNA + H+ + S-adenosyl-L-homocysteine.
Identifier: GO:0030697
Synonyms: S-adenosyl methionine-dependent tRNA (m5U54) methyltransferase activity; S-adenosylmethionine-dependent tRNA (m5U54) methyltransferase activity; tRNA (uracil(54)-C(5))-methyltransferase activity, S-adenosyl methionine-dependent
Parent terms: is a S-adenosylmethionine-dependent methyltransferase activity; is a tRNA (uridine) methyltransferase activity
